# nephrogenic diabetes insipidus type 2

Organism: Saccharomyces cerevisiae S288C
Source: Alliance of Genome Resources disease annotations
Evidence codes: IEA electronic annotation

A nephrogenic diabetes insipidus that is characterized by the inability of the renal collecting ducts to absorb water in response to antidiuretic hormone and that has material basis in heterozygous, homozygous, or compound heterozygous mutation in the gene encoding the aquaporin-2 water channel (AQP2), which maps to chromosome 12q13.

Associated genes (2):
- AQY1 (Aqy1p): implicated via orthology, IEA based on AQP2 (Hsa), Aqp2 (Mmu)
- YLL053C (uncharacterized protein): implicated via orthology, IEA based on AQP2 (Hsa), Aqp2 (Mmu)

Identifier: DOID:0081061
Synonyms: AQP2-RELATED DISORDER; autosomal nephrogenic diabetes insipidus; autosomal nephrogenic diabetes insipidus-2; NDI2; Nephrogenic Diabetes Insipidus 2; Nephrogenic Diabetes Insipidus, Type II
Parent terms: is a autosomal dominant disease; is a autosomal recessive disease; is a nephrogenic diabetes insipidus
